Organism: Homo sapiens
Source: GeneSigDB
Tissue: Sarcoma
Study organism: Human
Platform: affy_U133A
Source paper: PMID 16168083, Table11

Genes (51):
- ACP5 (acid phosphatase 5, tartrate resistant)
- DMP1 (dentin matrix acidic phosphoprotein 1)
- BCOR (BCL6 corepressor)
- HOPX (HOP homeobox)
- PRKCB (protein kinase C beta)
- CHRNA1 (cholinergic receptor nicotinic alpha 1 subunit)
- ACACB (acetyl-CoA carboxylase beta)
- ADGRL1 (adhesion G protein-coupled receptor L1)
- ITK (IL2 inducible T cell kinase)
- LPL (lipoprotein lipase)
- PLIN1 (perilipin 1)
- GPD1 (glycerol-3-phosphate dehydrogenase 1)
- GRIA3 (glutamate ionotropic receptor AMPA type subunit 3)
- MAPT (microtubule associated protein tau)
- PPARG (peroxisome proliferator activated receptor gamma)
- ANKH (ANKH inorganic pyrophosphate transport regulator)
- AP3B2 (adaptor related protein complex 3 subunit beta 2)
- CALCB (calcitonin related polypeptide beta)
- ADIPOQ (adiponectin, C1Q and collagen domain containing)
- SEC24D (SEC24 homolog D, COPII component)
- FGFR4 (fibroblast growth factor receptor 4)
- CRABP1 (cellular retinoic acid binding protein 1)
- KRT19 (keratin 19)
- SNAP25 (synaptosome associated protein 25)
- MATN1 (matrilin 1)
- SLC26A4 (solute carrier family 26 member 4)
- TBXT (T-box transcription factor T)
- MATN3 (matrilin 3)
- TCF3 (transcription factor 3)
- BCL11A (BCL11 transcription factor A)
- VSNL1 (visinin like 1)
- RAPSN (receptor associated protein of the synapse)
- COL11A2 (collagen type XI alpha 2 chain)
- CREB3L1 (cAMP responsive element binding protein 3 like 1)
- IBSP (integrin binding sialoprotein)
- CACNA2D3 (calcium voltage-gated channel auxiliary subunit alpha2delta 3)
- CD36 (CD36 molecule (CD36 blood group))
- IL17B (interleukin 17B)
- TNFRSF11B (TNF receptor superfamily member 11b)
- ABAT (4-aminobutyrate aminotransferase)
- CBX5 (chromobox 5)
- COL3A1 (collagen type III alpha 1 chain)
- NINJ2 (ninjurin 2)
- COL9A1 (collagen type IX alpha 1 chain)
- MMP3 (matrix metallopeptidase 3)
- AKR1B10 (aldo-keto reductase family 1 member B10)
- TLE1 (TLE family member 1, transcriptional corepressor)
- SLF2 (SMC5/6 complex localization factor 2)
- GRM1 (glutamate metabotropic receptor 1)
- OMD (osteomodulin)
- COL9A2 (collagen type IX alpha 2 chain)

Signature: Sarcoma_Henderson05_54genes
Additional data file 2a: sets of distinct genes for many single mesenchymal tumors or composite groups ADIP  adipocytic tumors; RHAB  rhabdomyosarcoma; CMA  chordoma; MSS/MST  monophasic synovial sarcoma; EWS  Ewing's sarcoma; FMT  desmoid fibromatosis
